Organism: Danio rerio
Source: Gene Ontology annotations
Aspect: biological process
Evidence codes: IMP mutant phenotype; ISS sequence or structural similarity

Genes annotated directly (2):
- coq8b (coenzyme Q8B): involved in, ISS
- reln (reelin): acts upstream of or within, IMP PMID:31323192

Further genes annotated to more specific terms (7):
- agtpbp1 (ATP/GTP binding carboxypeptidase 1)
- atg4da (autophagy related 4D, cysteine peptidase a)
- atxn7 (ataxin 7)
- lhx1a (LIM homeobox 1a)
- prdm13 (PR domain containing 13)
- rbm7 (RNA binding motif protein 7)
- stub1 (STIP1 homology and U-Box containing protein 1)

GO term: cerebellar Purkinje cell layer morphogenesis
The process in which the anatomical structure of the cerebellar Purkinje cell layer is generated and organized. The Purkinje cell layer lies just underneath the molecular layer of the cerebellar cortex. It contains the neuronal cell bodies of the Purkinje cells that are arranged side by side in a single layer. Candelabrum interneurons are vertically oriented between the Purkinje cells. Purkinje neurons are inhibitory and provide the output of the cerebellar cortex through axons that project into the white matter. Extensive dendritic trees from the Purkinje cells extend upward in a single plane into the molecular layer where they synapse with parallel fibers of granule cells.
Identifier: GO:0021692
Parent terms: is a anatomical structure morphogenesis; part of cerebellar Purkinje cell layer development; part of cerebellar cortex morphogenesis
Child terms with annotated genes: cerebellar Purkinje cell layer structural organization (2); cerebellar Purkinje cell layer formation (5)
